Compounds and their targets, Probes & Drugs
Organism: Homo sapiens

PD230297: FTL (biochemical pActivity 4.8); TP53 (biochemical pActivity 4.75)
ML213 Analog: FTL (biochemical pActivity 4.85)
PD226725: FTL (biochemical pActivity 4.85)
PD230456: FTL (biochemical pActivity 4.85)
WAY-359838: FTL (biochemical pActivity 4.85); AMPC (biochemical pActivity 5.3)
WAY-384061: FTL (biochemical pActivity 4.85); AMPC (biochemical pActivity 6.2)
PD231078: FTL (biochemical pActivity 4.85); HTT (biochemical pActivity 4.55); MAPK1 (biochemical pActivity 6.05)
PD232478: FTL (biochemical pActivity 4.85); MAPT (biochemical pActivity 4.75)
PD230566: FTL (biochemical pActivity 4.85); MAPT (biochemical pActivity 5.12)
PD229662: FTL (biochemical pActivity 4.85); NS1 (biochemical pActivity 5.3); GAA (biochemical pActivity 5.45)
PD158575: FTL (biochemical pActivity 4.85); RET (cellular pActivity 4.35)
PD227042: FTL (biochemical pActivity 4.85); TGR (biochemical pActivity 4.35); POLB (biochemical pActivity 4.05)
WAY-332024: FTL (biochemical pActivity 4.85); TGR (biochemical pActivity 4.45)
PD233053: FTL (biochemical pActivity 4.85); TGR (biochemical pActivity 4.8)
PD233449: FTL (biochemical pActivity 4.85); TP53 (biochemical pActivity 5.3); AMPC (biochemical pActivity 6.5)
PD226056: FTL (biochemical pActivity 4.9)
PD231182: FTL (biochemical pActivity 4.9)
PD232747: FTL (biochemical pActivity 4.9)
NEROLIDOL: FTL (biochemical pActivity 4.9); ALOX15 (biochemical pActivity 4.9)
PD228388: FTL (biochemical pActivity 4.9); AMPC (biochemical pActivity 4.35)
BECLOMETHASONE DIPROPIONATE: FTL (biochemical pActivity 4.9); CYP3A4 (biochemical pActivity 4.9)
WAY-296962: FTL (biochemical pActivity 4.9); HTT (biochemical pActivity 4.95); MAPT (biochemical pActivity 4.6)
WAY-625453: FTL (biochemical pActivity 4.9); LMNA (biochemical pActivity 4.9); ALDH1A1 (biochemical pActivity 4.9)
SDZ NKT 343: FTL (biochemical pActivity 4.9); MAPT (biochemical pActivity 4.95); TACR1 (cellular pActivity 4.08)
PD227334: FTL (biochemical pActivity 4.9); MAPT (biochemical pActivity 5.0)
WAY-359459: FTL (biochemical pActivity 4.9); RORC (biochemical pActivity 4.55)
PD225953: FTL (biochemical pActivity 4.9); TP53 (biochemical pActivity 5.15); MAPT (biochemical pActivity 4.62)
PD226247: FTL (biochemical pActivity 4.9); TP53 (biochemical pActivity 5.6)
PD231276: FTL (biochemical pActivity 4.9); TP53 (biochemical pActivity 5.65); MAPT (biochemical pActivity 5.3)
ML306: FTL (biochemical pActivity 4.95)
WAY-646416: FTL (biochemical pActivity 4.95)
WAY-332036: FTL (biochemical pActivity 4.95)
PD229307: FTL (biochemical pActivity 4.95)
PD229877: FTL (biochemical pActivity 4.95)
WAY-341610: FTL (biochemical pActivity 4.95); HPGD (biochemical pActivity 4.95); NPSR1 (biochemical pActivity 4.6)
PD226475: FTL (biochemical pActivity 4.95); MAPT (biochemical pActivity 4.75)
PD227002: FTL (biochemical pActivity 4.95); MAPT (biochemical pActivity 5.0)
PD232051: FTL (biochemical pActivity 4.95); MAPT (biochemical pActivity 5.0); LMNA (biochemical pActivity 7.9)
PD226814: FTL (biochemical pActivity 4.95); MAPT (biochemical pActivity 5.35)
PD229385: FTL (biochemical pActivity 4.95); NS1 (biochemical pActivity 4.9)
